Organism: Homo sapiens
Source: ChEA3 tissue library, circulatory
Content: genes co-expressed with the factor in samples of this tissue

Co-expressed genes (300):
PIAS2 ZNF674 ZNF493 ZNF566 ARIH1 ZNF527 ZNF224 ZNF891 ZNF829 ZNF383 ZNF234 GDAP2 PGBD4 HACE1 RUFY2 INPP5B TTC39B ZNF844 FBXL20 ZNF570 PTBP2 RC3H1 MCF2L2 CARF DNAL1
FAM227A ZNF382 TMEM67 TOGARAM2 MDM4 CA5B THAP5 KIR3DX1 WDR31 ZNF546 NAPG GPLD1 TCEANC RP11-307A17.2 ZNF665 ZNF826P DCUN1D1 PLEKHA5 SUZ12P1 RO60 DENND2C SCAND2P EPS15 SAG ZNF660
STXBP4 PIK3C3 SLC35A3 ZNF626 TNRC6B ZNF780B ZNF548 NPFFR1 HYKK THAP6 TRMT9B PPM1A SPPL2A LRRC74B ZNF773 AMY2B EXOSC6 RP11-111M22.2 ZNF780A CNOT2 ZNF273 ZFP82 ZNF788P PLA2G12A NCOA1
ASB3 ZNF611 CA5A ZNF713 ZNF667 STRN3 CYP3A5 MTX3 SEC14L6 NANOG GANC METTL21A HLA-DQA1 NAPB MTHFD2L CTCFL OPRD1 MRPL42 CATSPER2 ABRAXAS1 SEC14L5 ZBTB20 SLC14A2 GK5 ZNF555
FBXO48 FAM221A FNIP1 SMAD4 PLXDC1 TMEM106B ZNF652 GIPR ZNF529 TMEM116 ZNF506 ASPA GABPB2 CTC-281F24.3 ATP1B2 ZNF766 ZNF37BP PYGO1 SLC30A4 CSMD3 ZNF557 DMAC2L CROCCP3 SLC25A16 GTF2IRD2
SRGAP1 ZNF540 CCDC30 C3orf70 SEPTIN14 EML6 POLK PDE6A ALG10B LCLAT1 RNASEH2B ABHD18 ZNF426 ETNK1 FRRS1L ZNF431 KRABD5 FOXL2NB CFAP68 MMS22L PRDM7 SCIN KLHL33 PAPOLG ZNF419
KANSL1L AP4S1 TRAPPC2 GPM6B DUSP19 ZNF765 SLC35E3 GPALPP1 TRIM13 CNTNAP2 HSPBAP1 SAR1B ZNF320 C5AR2 SRGAP3 ZNF490 CEP43 EFCAB6 ANKS4B ADCY2 KIF6 RAB11FIP2 TCEANC2 NUGGC NAALADL2
ZNF440 RBM12B RSKR HYCC2 ZNF875 ERBB3 FBXW7 MAP3K13 SLC27A5 FBXL4 C12orf60 TFAP4 RP11-10O17.1 AKAP5 ZFAND4 AGO3 ZNF264 ADGRF1 AS3MT GTPBP10 TMEM236 ANGEL2 ZNF556 TBL1XR1 KLHL28
CYP4F8 ZBTB25 CHRNA7 DPY19L1P1 ATXN3 TYW5 ZNF345 LIN7C NHLRC3 PPM1K KCNA7 INO80D TSPAN19 ZNF677 GOLM2 ZNF8 TULP4 RP5-1198O20.5 GSTO2 ZNF385D WFDC1 WHAMMP3 DR1 PCDHGA8 CDKL5
GLB1L3 EPM2AIP1 SH2D3A ZNF793 LYRM7 RGMA MGAT4C BROX SDCCAG8 TMEM168 KIAA0825 ZDHHC17 PTEN MGA ZKSCAN3 NUBPL RFTN2 ZNF621 ZBP1 ETFBKMT BRWD1 RP11-762H8.2 ILDR2 ZNF70 SLC4A5
ZNF432 ZNG1A GPR83 SDK2 UBE2W TMEM33 PTPDC1 ZNF250 TOR1AIP2 CEP44 ZNF736 ZNF200 MTO1 ZNF225 BBIP1 SFXN2 LCN15 CHRM5 CTD-2311M21.2 GPR155 CAMK1D PPP1CB RAB21 CEP57L1 ZNF850
KLHDC1 C15orf40 ALG14 NT5DC3 SMAD2 TCF23 S100PBP ZNF7 METTL8 ZBTB8B ZNF717 ZNF347 MYO18A ZNF680 KCNV1 DRC9 TMEM41B QTMAN CNTLN TLCD2 RYR3 FSD2 ZNF451 MEIOC FBXL17

Transcription factor: ZNF568 (zinc finger protein 568)
